Organism: Mus musculus
Source: miEAA, miRTarBase mature

microRNAs (3):
mmu-miR-24-3p, mmu-miR-26a-5p, mmu-miR-3067-5p

microRNA set: Usp40
